Organism: Rattus norvegicus
Source: miEAA, GO Annotations indirect mature

microRNAs (2):
- rno-miR-27a-3p
- rno-miR-27b-3p

microRNA set: vitamin D response element binding (GO:0070644)
